PMC4065264-supp G3.113.009936 TableS11.xls-Target Corr Down-Reg miRs-Unnamed 1
Homo sapiens, Enrichr library Rummagene signatures

Study: PMC4065264
Set type: gene sets mined from supplementary tables of open-access papers
Resource: https://rummagene.com/

Labelled down (819):
ABCA3, ABCA6, ABTB1, ACAP2, ACTR2, ACVR1B, ADAM19, ADAM8, ADGRE2, ADGRE5, ADPGK, ADRB3, ADRM1, AGER, AGFG1, AGO2, AGTRAP, AHCYL1, AIF1, AKAP10, AKAP7, AKIRIN1, ALKBH3, ALPK2, AMD1,
AMFR, AMPD2, ANKFY1, ANKRD13A, ANKRD22, ANKRD28, ANKRD49, ANTXR2, AOAH, AP1AR, AP5Z1, APOBR, APRT, ARAP3, ARCN1, ARF1, ARHGAP17, ARHGAP35, ARHGEF11, ARHGEF2, ARID5A, ARL14EP, ARL6IP6, ARPC5, ARRDC1,
ARRDC2, ARRDC4, ASAP1, ASH1L, ATAD2B, ATF1, ATG4B, ATP1B4, ATP2A2, ATRN, AZI2, B4GALT1, BAG6, BATF, BATF3, BAZ2A, BCAR3, BCL2L11, BCLAF3, BECN1, BHLHE40, BIN3, BIRC3, BLCAP, BLOC1S5,
BLZF1, BRAF, BRF1, BRF2, BTG1, BTG2, C3AR1, C5AR1, C5AR2, CACHD1, CALR, CAPZA1, CASP8, CASTOR1, CBX6, CCDC112, CCDC137, CCDC186, CCDC90B, CCDC97, CCL20, CCNDBP1, CD14, CD33, CD47,
CD5, CD72, CD81, CD82, CDA, CDC40, CDC42SE1, CDKN1A, CDKN1B, CDKN2AIP, CDR2, CDS2, CEP350, CFTR, CHD1, CHD2, CHD4, CHERP, CHI3L1, CHMP1A, CHMP2A, CHRNE, CHST12, CHST15, CIRBP,
CISH, CLCN7, CLEC10A, CLIP1, CLK2, CLK3, CMTM6, CMTR1, CNNM4, CNOT2, CNP, COG3, COPS8, COPZ1, COQ10B, CORO6, COTL1, COX19, CREB1, CREBL2, CREBZF, CRTC2, CSNK1D, CSNK1G1, CSNK1G3,
CSTF2, CTDSP1, CTDSP2, CUEDC1, CXCL10, CXCL13, CXCL16, CYBB, CYP51A1, CYTH4, DAPP1, DAZAP2, DCAF11, DCAF12, DCPS, DDIT4, DDN, DDR2, DDX19A, DDX39A, DDX5, DDX55, DDX6, DELE1, DENND3,
DGAT2, DGCR8, DHX8, DIABLO, DIP2B, DKC1, DNAJC13, DNM2, DOP1B, DPF2, DPH1, DPYD, DRAM1, DRAXIN, DTX1, DUSP1, DUSP2, DYSF, ECE1, EDEM1, EDN1, EDRF1, EEIG1, EFHD2, EFTUD2,
EGLN2, EHD4, EID2, EIF2B5, EIF4G2, EIF4H, EIPR1, ELL, ELL2, ELMO2, ELOVL1, ELOVL5, EMD, EMILIN2, ENPP4, ENSA, EOGT, EPC2, ERAP1, ERLIN1, ESRRA, ESS2, EVA1C, F3, FADD,
FAM107B, FAM131A, FAM167B, FAR1, FAR2, FBRS, FBXL14, FBXL17, FBXL5, FBXO39, FEM1A, FGD4, FLOT1, FMNL3, FMR1, FNBP1, FOS, FOSB, FOSL2, FOXRED1, FOXS1, FRMD4A, FRMD4B, FSCN1, FUBP1,
FUS, FXYD5, FZD1, G0S2, GAB3, GALC, GALNT2, GARIN4, GBA2, GDA, GGA3, GJB2, GJC1, GLYR1, GMEB2, GMFB, GMIP, GNAI2, GNAT2, GNB1, GNG4, GNPTG, GOLGA7, GOLPH3, GPATCH3,
GPR4, GPX3, GRINA, GRWD1, GTF2H1, GTPBP1, GTPBP2, GUCD1, H2AJ, HAAO, HBEGF, HCFC2, HCLS1, HDAC1, HLX, HM13, HMCES, HMGCR, HMGCS1, HNRNPD, HNRNPU, HOXC9, HSD17B12, HSD3B7, HYAL2,
ID2, IER2, IFI44L, IFITM5, IFNAR1, IFNAR2, IFNGR1, IKBKB, IL10, IL1A, IL1B, IL1RN, IL2RG, INSIG1, INTS4, INTS6, INTS9, IPO9, IQGAP1, IRAG1, IRAK1, IRAK4, IRF1, IRF5, IRGC,
ITFG2, ITGA5, ITGB7, ITM2C, ITPRID2, JAK1, JARID2, JMJD1C, JOSD1, JUN, KAT5, KCNE4, KCNJ2, KCTD20, KEAP1, KHDC4, KHNYN, KIAA1191, KLF10, KLF4, KLHL2, KLHL8, KMT2E, KYNU, L3MBTL3,
LAMP1, LAMP2, LAMTOR3, LAP3, LFNG, LGALS3BP, LHFPL4, LIMK2, LIPE, LITAF, LLGL1, LPAR3, LRP10, LRPAP1, LTA, LTB4R, LTBR, LTO1, LYSMD1, LYST, M6PR, MAFF, MAFG, MAN2A2, MAP2K3,
MAP2K4, MAP3K11, MAP3K7, MAPK13, MAPKAPK3, MARCHF3, MBOAT7, MCRS1, MDM4, MED22, MEF2D, METTL1, MFAP1, MFSD6L, MIA3, MIEF1, MIER1, MIER2, MKNK1, MMGT1, MOB1A, MOB3C, MOCS3, MON1B, MPDU1,
MPHOSPH8, MPP1, MREG, MRPL52, MRPL54, MRTO4, MSMO1, MSN, MST1R, MTCH2, MTMR3, MTMR7, MTSS1, MVD, MXD1, MXI1, MYD88, MYNN, MYO9B, MYRFL, NAA60, NAB2, NAIF1, NAPG, NCBP1,
NCBP2, NCBP2L, NDE1, NDEL1, NDUFB2, NECAP1, NFE2L2, NFKBIE, NGF, NLGN3, NMI, NOD2, NR1I2, NR1I3, NR2C2AP, NRAS, NRBF2, NRIP3, NRN1, NUDCD1, NUDCD3, NUDT1, NUP50, NUPR1, NXF1,
OAF, OAZ1, OPALIN, ORAI2, OSTF1, OSTM1, OTUB2, P2RY13, P2RY2, PACSIN2, PAM, PANK3, PANK4, PAPOLA, PARD6G, PARP11, PBX2, PCGF5, PCMTD1, PCSK7, PDCD1, PDCL, PDE2A, PDE4B, PDPN,
PDXDC1, PDXDC2P, PFKFB3, PGAM5, PGS1, PHC2, PHKG1, PIAS1, PIGH, PIK3AP1, PIP5K1A, PISD, PITPNB, PITPNM1, PKNOX1, PLCG2, PLEKHB2, PLEKHG3, PLEKHM2, PNKD, POLR3A, POP1, PPP1R11, PPP1R16B, PPP1R18,
PPP1R8, PPP6R3, PRDM1, PRDX6, PRKAB1, PRKACB, PRPF18, PRPF38A, PSMB8, PSTPIP1, PSTPIP2, PTAFR, PTBP1, PTGES, PTGS2, PTMS, PTPN1, PTPN9, PUM1, PUS1, PWP2, PYM1, QRICH1, QTMAN, RAB31,
RAB35, RAB37, RAB3D, RAB40C, RAB5A, RAB5C, RAB5IF, RAB8A, RAB8B, RALGDS, RANBP2, RAP1A, RAP1GAP, RAP2B, RASA3, RB1, RBBP5, RBCK1, RBM12, RCHY1, REEP3, RELT, REXO4, RGS16, RHBDD1,
RHOB, RING1, RIOK3, RND1, RNF11, RNF114, RNF121, RNF126, RNF144B, RNF149, RNF166, RNF185, RNF2, RNF20, RNF220, RNF4, RNF5, RO60, RPH3A, RPRD1B, RRAGC, RRN3, RRN3P2, RSAD2, RSPRY1,
RTF2, RUBCNL, S100A9, SARS1, SBDS, SBNO2, SC5D, SCARA5, SCARB1, SCN4B, SCYL3, SDCBP, SDF2, SEC23A, SEC61A2, SECISBP2, SEH1L, SELPLG, SEMA4D, SENP2, SERPINB9, SERPINE1, SEZ6, SF1, SF3B1,
SFN, SFPQ, SGK1, SH3TC1, SHC1, SHE, SHISA5, SIDT2, SIGLEC6, SIPA1, SIRT1, SKAP2, SLA, SLAMF7, SLAMF8, SLC10A1, SLC11A1, SLC16A3, SLC1A5, SLC20A1, SLC25A25, SLC25A29, SLC25A44, SLC26A6, SLC2A1,
SLC30A7, SLC34A1, SLC35A2, SLC35A5, SLC35E1, SLC35E3, SLC38A2, SLC45A4, SLC46A2, SLC4A7, SLC6A2, SLC7A5, SLC8B1, SMARCA5, SMARCD2, SMG1, SMG5, SMG6, SMG7, SMIM3, SNAI1, SNF8, SNW1, SNX10, SNX18,
SNX9, SOAT1, SOBP, SON, SP2, SPATA13, SPATA2, SPI1, SPRING1, SPRY1, SPTLC2, SPTSSA, SPX, SQLE, SRRD, SRSF6, SS18L1, ST3GAL3, ST6GALNAC4, STARD3, STAT2, STAT3, STK10, STK38L, STK4,
STRN3, STX4, STX5, STX7, STXBP1, SUDS3, SUPT4H1, SUPT6H, SUSD1, SWT1, SYNC, SYNJ2BP, SYPL1, SZRD1, TAB2, TAP1, TAPBP, TAPBPL, TARS1, TASL, TBC1D1, TBC1D14, TCF12, TDG, TFB1M,
TFE3, TGM2, THOC6, THY1, TIMP1, TJAP1, TLE3, TLK2, TLR2, TM2D2, TM9SF3, TMBIM1, TMEM106A, TMEM115, TMEM119, TMEM140, TMEM168, TMEM198, TMEM250, TMEM255A, TMEM268, TMEM38A, TMEM50A, TMEM52B, TMEM81,
TMEM87A, TMUB2, TNF, TNFSF8, TNFSF9, TNIP1, TNS1, TOE1, TOX4, TP53, TRABD, TRADD, TRAF1, TRAF7, TRANK1, TREM1, TRIB1, TRIR, TRMT13, TRPS1, TSKU, TSPAN13, TSPYL1, TSPYL6, TSSC4,
TTC14, TTC19, TYK2, UBE2A, UBE2D1, UBE2D2, UBE2I, UBE2L6, UBE3C, UBL3, UBTD1, UCN, UNK, UPK3B, URGCP, USB1, USF1, USP24, VAT1L, VCL, VEGFA, VPS26A, VPS4B, VPS54, VPS9D1,
VTI1A, VWA3B, WAPL, WASF2, WDR20, WDR3, WDR4, WDR44, WDR45B, WDR77, WDR82, WFIKKN2, WHR1, WIPF1, WSB2, WWP2, XBP1, XKR8, YRDC, YWHAB, YY1, ZBP1, ZBTB44, ZC3H12A, ZC3H15,
ZDHHC17, ZDHHC18, ZDHHC20, ZFAND2A, ZFAND3, ZFP36, ZFP36L1, ZFYVE1, ZFYVE27, ZGPAT, ZMYM5, ZNF148, ZNF263, ZNF341, ZNF385A, ZNF784, ZRANB1, ZSWIM7, ZUP1
